Osteolysis syndrome recessive
Homo sapiens, Enrichr library Rare Diseases AutoRIF ARCHS4 Predictions

Set type: genes associated with a disease
Resource: https://amp.pharm.mssm.edu/geneshot/

Genes (200):
TLN1 SPARC MARVELD1 HDLBP LOX ADAM33 FRMD6 ACTN1 PTK7 IGFBP6 SRPX SZRD1 QSOX1 CD151 FBLN2 SYDE1 ITGB1 ADAMTS2 SURF4 GRN OSMR RAB11FIP5 NID1 COL12A1 ANXA5
COL5A2 RAB5C PLOD1 FBN1 PARVA ECE1 PDGFRB TGFBR2 COL6A3 SEC61A1 DAB2 CCDC80 SLC39A7 EVC H6PD CEMIP SLC16A3 DDR2 EMILIN1 GANAB CAPN2 SLC39A13 RNH1 PXN RCN3
MMP14 FAM20C MVP MRC2 LTBP1 AFAP1 TTYH3 ZYX PCOLCE CHPF2 SSC5D POFUT2 SELENON SLC12A4 PXDN LRP10 PLOD3 CDC42BPB SNX33 PRRX1 FSTL1 COL4A2 TNFRSF1A TWIST2 EXT1
SH3PXD2A TMEM127 LAMP1 EXT2 KIRREL1 COL16A1 LGALS1 EFEMP2 WNT5B COL1A1 TRAM2 PAMR1 PDCD1LG2 COL6A1 STC2 TBC1D2 GPC1 LOXL1 PDLIM7 ZNF469 PXDC1 TUBB6 CD248 ADGRA2 ZDHHC5
MYL9 VIM THBS1 WDR1 FN1 TSPAN4 GALNT2 LASP1 CD81 SMTN TGFB1I1 CLIC4 KANK2 MXRA8 LAMC1 NDST1 CRIM1 SH3PXD2B IGFBP4 HEG1 VASN LTBP2 CCND1 RRBP1 CRTAP
ABL1 GREM1 BMP1 RECK LRP1 EHD2 FKBP10 DAPK3 GAS6 MYOF CLMP PLXND1 TAGLN CNOT12 MMP2 PALM2AKAP2 TFE3 PCDHGA12 SHC1 CALD1 COPZ2 NT5E ACTN4 MRGPRF HTRA1
LOXL2 MYH9 RRAS CDH11 TGFBI TPM4 IGF2R MYO1C ATP2B4 LAMB1 ADAM9 CREB3L1 LMNA COL6A2 SDF4 ITGB5 CAVIN1 FBLN5 NAGLU FLII MYO9B GNAI2 LAMB2 C1R VEGFC
MGAT1 COL1A2 CALU CAV1 MYLK VCL TIMP2 SCARF2 SERPINH1 TNS3 GNS NUCB1 CKAP4 TMBIM1 MFGE8 PLXNB2 LAMA4 FLNA TBC1D2B NIBAN2 PCDHGB5 COL5A1 ENG ABCC1 PNPLA6
